NONHSAG021793
Homo sapiens, miEAA, NPInter mature

microRNAs (7):
hsa-miR-543, hsa-miR-370-3p, hsa-miR-30e-3p, hsa-miR-6893-3p, hsa-miR-30d-3p, hsa-miR-30b-3p, hsa-miR-205-5p
